# Astrocyte, Dermis

Organism: Mus musculus
Source: CellMarker 2.0
Tissue: Dermis
Condition: normal

Marker genes (9):
- Agt (angiotensinogen): experiment (PMID 32139688)
- Ascl1 (achaete-scute family bHLH transcription factor 1): experiment (PMID 32139688)
- Atp1b2 (ATPase, Na+/K+ transporting, beta 2 polypeptide): experiment (PMID 32139688)
- Fam107a (family with sequence similarity 107, member A): experiment (PMID 32139688)
- Frzb (frizzled-related protein): experiment (PMID 32139688)
- Gfap (glial fibrillary acidic protein): experiment (PMID 32139688)
- Ogt (O-linked N-acetylglucosamine (GlcNAc) transferase (UDP-N-acetylglucosamine:polypeptide-N-acetylglucosaminyl transferase)): experiment (PMID 32139688)
- Slc1a3 (solute carrier family 1 (glial high affinity glutamate transporter), member 3): experiment (PMID 32139688)
- Unc13c (unc-13 homolog C): experiment (PMID 32139688)

Cell Ontology: CL:0000127
Papers: Identification of region-specific astrocyte subtypes at single cell resolution. Nature communications 2020 (PMID 32139688)
